Neoplasms, Neuroepithelial
Homo sapiens, Enrichr library DisGeNET

Set type: genes associated with a disease
Resource: https://www.disgenet.org

Genes (20):
ALCAM, ANXA1, APC, BCOR, BDNF, BRAF, CDH1, GRIN2A, IDH1, IGF2BP1, MAP2, MDM2, MGMT, MPRIP, NOX4, OLIG2, SOX10, SOX9, TOP2A, TOP2B
